# mitotic DNA replication leading strand elongation

Organism: Candida albicans SC5314
Source: Gene Ontology annotations
Aspect: biological process
Evidence codes: IEA electronic annotation

Any leading strand elongation that is involved in mitotic cell cycle DNA replication.

Genes annotated directly (1):
- POL2 (DNA polymerase epsilon catalytic subunit): acts upstream of or within, IEA

Identifier: GO:1903460
Synonyms: leading strand elongation involved in DNA replication involved in S phase involved in mitotic cell cycle; leading strand elongation involved in DNA replication involved in S-phase involved in mitotic cell cycle; leading strand elongation involved in mitotic DNA replication; leading strand elongation involved in mitotic nuclear cell cycle DNA replication
Parent terms: is a leading strand elongation; is a DNA strand elongation involved in mitotic DNA replication
